oxidoreductase activity, acting on CH-OH group of donors
Mus musculus, Gene Ontology annotations

Catalysis of an oxidation-reduction (redox) reaction in which a CH-OH group act as a hydrogen or electron donor and reduces a hydrogen or electron acceptor.

Identifier: GO:0016614
Parent terms: is a oxidoreductase activity
Child terms with annotated genes: glucose dehydrogenase activity (2); lactate dehydrogenase activity (6); choline dehydrogenase activity (1); malate dehydrogenase activity (7); oxidoreductase activity, acting on the CH-OH group of donors, NAD or NADP as acceptor (145); oxidoreductase activity, acting on the CH-OH group of donors, cytochrome as acceptor (1); oxidoreductase activity, acting on the CH-OH group of donors, oxygen as acceptor (4); oxidoreductase activity, acting on the CH-OH group of donors, quinone or similar compound as acceptor (2); hexitol dehydrogenase activity (1); (2R)-oxo-acid reductase activity (1); ketoreductase activity (9); (S)-2-hydroxyglutarate dehydrogenase activity (2); hydroxyacid-oxoacid transhydrogenase activity (1); (R)-2-hydroxyglutarate dehydrogenase activity (1); leukotriene B4 12-hydroxy dehydrogenase activity (1); 20-hydroxy-leukotriene B4 omega oxidase activity (1)
Aspect: molecular function
Evidence codes: IDA direct assay; IEA electronic annotation

Genes annotated directly (1):
- Dcxr (dicarbonyl L-xylulose reductase): enables, IDA PMID:11882650

Genes annotated directly: enables, IEA (4):
Chdh G6pd2 G6pdx H6pd

Further genes annotated to more specific terms (150):
4933405O20Rik Adh1 Adh4 Adh5 Adh6a Adh6b Adh7 Adhfe1 Akr1a1 Akr1b1 Akr1b10 Akr1b7 Akr1b8 Akr1c12 Akr1c13 Akr1c14 Akr1c18 Akr1c19 Akr1c20 Akr1c21 Akr1c6 Akr1cl Akr1d1 Akr1e1 Akr7a5
Aldh3a1 Aldh3a2 Bdh1 Bdh2 Cbr1 Cbr1b Cbr2 Cbr3 Cbr4 Cryl1 Ctbp1 Ctbp2 Cyp4a10 Cyp4a12a Cyp4a12b Cyp4a14 Cyp4a29 Cyp4a30b Cyp4a31 Cyp4a32 Cyp4f18 D2hgdh Dhdh Dhrs1 Dhrs11
Dhrs2 Dhrs3 Dhrs4 Dhrs7 Dhrs7b Dhrs7c Dhrs7l Dhrs9 Dhrsx Ehhadh Fasn Gfus Gpd1 Gpd1l Gpd2 Grhpr Gulo Hadh Hadha Hao1 Hao2 Hibadh Hmgcr Hpgd Hsd11b1
Hsd11b2 Hsd17b1 Hsd17b10 Hsd17b11 Hsd17b12 Hsd17b13 Hsd17b14 Hsd17b2 Hsd17b3 Hsd17b4 Hsd17b6 Hsd17b7 Hsd17b8 Hsd3b1 Hsd3b2 Hsd3b3 Hsd3b4 Hsd3b5 Hsd3b6 Hsd3b7 Hsd3b9 Idh1 Idh2 Idh3a Idh3b
Idh3g Impdh1 Impdh2 Kcnab1 Kcnab2 Kcnab3 Kdsr L2hgdh Ldha Ldhal6b Ldhb Ldhc Ldhd Lipf Mdh1 Mdh1b Mdh2 Me1 Me2 Me3 Miox Nsdhl Pgd Phgdh Prxl2b
Ptgr1 Rdh1 Rdh10 Rdh11 Rdh12 Rdh13 Rdh14 Rdh16 Rdh16f2 Rdh19 Rdh5 Rdh7 Rdh8 Rdh9 Sdr16c5 Sdr16c6 Sdr42e1 Sdr42e2 Sdr9c7 Sord Spr Srd5a2 Tdh Uevld Ugdh
